Organism: Nakaseomyces glabratus CBS 138
Source: Gene Ontology annotations
Aspect: biological process
Evidence codes: IEA electronic annotation

Genes annotated directly: acts upstream of or within, IEA (51):
CAGL0M13563g, CAGL0G04807g, CAGL0M09427g, CAGL0K06501g, CAGL0G09174g, CAGL0G04103g, CAGL0E06160g, CAGL0G08932g, CAGL0F08393g, CAGL0I03718g, CAGL0M03531g, CAGL0A03718g, CAGL0H06941g, CAGL0D03388g, CAGL0I04268g, CAGL0C00561g, CAGL0D03498g, CAGL0D00924g, CAGL0C05203g, CAGL0L04884g, CAGL0C02607g, MUK1, CAGL0I00440g, APS1, CAGL0K11253g,
CAGL0K03223g, CAGL0I07271g, CAGL0F07051g, CAGL0L02145g, CAGL0L10472g, CAGL0H04345g, CAGL0F05665g, CAGL0L00561g, PEP12, CAGL0G06358g, CAGL0F04389g, CAGL0A02629g, CAGL0I08833g, CAGL0L13200g, APL2, CAGL0E05258g, CAGL0H01859g, CAGL0K00539g, CAGL0E01001g, CAGL0L10604g, CAGL0D01914g, CAGL0K05225g, CAGL0H08932g, CAGL0K11088g, CAGL0H03003g,
CAGL0G04697g

Further genes annotated to more specific terms (55):
- CAGL0A01848g
- CAGL0B01551g
- CAGL0C01353g
- CAGL0C04719g
- CAGL0D01078g
- CAGL0D01760g
- CAGL0D02420g
- CAGL0D03938g
- CAGL0D04246g
- CAGL0D05346g
- CAGL0E03872g
- CAGL0E04642g
- CAGL0E04972g
- CAGL0E05896g
- CAGL0F02871g
- CAGL0F03949g
- CAGL0F05885g
- CAGL0F08063g
- CAGL0G03509g
- CAGL0G09911g
- CAGL0H00242g
- CAGL0H05181g
- CAGL0H10428g
- CAGL0I02156g
- CAGL0I02750g
- CAGL0I02772g
- CAGL0I03102g
- CAGL0I06402g
- CAGL0I07095g
- CAGL0I07381g
- CAGL0I09218g
- CAGL0J03168g
- CAGL0J04312g
- CAGL0J04488g
- CAGL0J08998g
- CAGL0J10450g
- CAGL0K00869g
- CAGL0K02761g
- CAGL0K06589g
- CAGL0K08140g
- CAGL0K10076g
- CAGL0L01155g
- CAGL0L02211g
- CAGL0L09020g
- CAGL0L10956g
- CAGL0M05027g
- CAGL0M06413g
- CAGL0M08162g
- DID4 (ESCRT-III subunit protein DID4)
- RSP5 (NEDD4 family E3 ubiquitin-protein ligase)
- SEC28 (coatomer subunit epsilon)
- SNF7 (ESCRT-III subunit protein SNF7)
- VPS24 (ESCRT-III subunit protein VPS24)
- VPS27 (ESCRT-0 subunit protein VPS27)
- VPS34 (phosphatidylinositol 3-kinase VPS34)

GO term: vesicle-mediated transport
A cellular transport process in which transported substances are moved in membrane-bounded vesicles; transported substances are enclosed in the vesicle lumen or located in the vesicle membrane. The process begins with a step that directs a substance to the forming vesicle, and includes vesicle budding and coating. Vesicles are then targeted to, and fuse with, an acceptor membrane.
Identifier: GO:0016192
Synonyms: vesicle transport; vesicular transport
Parent terms: is a transport; is a cellular process
Child terms with annotated genes: exocytosis (3); receptor-mediated endocytosis (6); vesicle budding from membrane (2); vesicle fusion (2); endosomal transport (17); SNARE complex disassembly (1); late endosome to vacuole transport (11); Golgi vesicle transport (31); plasma membrane to endosome transport (2); multivesicular body sorting pathway (15); vesicle-mediated transport to the plasma membrane (5)
